Organism: Homo sapiens
Source: miEAA, miRPathDB GO Biological process mature

microRNAs (9):
- hsa-miR-34a-5p
- hsa-miR-29b-3p
- hsa-miR-422a
- hsa-miR-146a-5p
- hsa-miR-21-5p
- hsa-miR-106a-5p
- hsa-miR-187-3p
- hsa-miR-451a
- hsa-miR-200a-3p

microRNA set: regulation of cytokine production involved in immune response
